GO term: N6-(1,2-dicarboxyethyl)AMP AMP-lyase (fumarate-forming) activity
Species: Candida albicans SC5314
Database: Gene Ontology annotations
Description: Catalysis of the reaction: N6-(1,2-dicarboxyethyl)AMP = fumarate + AMP.
Identifier: GO:0004018
Parent terms: is a amidine-lyase activity
Aspect: molecular function
Evidence codes: IBA biological aspect of ancestor

Genes annotated directly (1):
- ADE13 (adenylosuccinase): enables, IBA
